von Willebrand's disease 2
Homo sapiens, Rat Genome Database disease ontology annotations

A von Willebrand's disease characterized by qualitative but not quantitative abnormalities of the VWF protein that has material basis in mutation in the VWF gene which maps to chromosome 12p13.

Identifier: DOID:0060574
Synonyms: type IIA von Willebrand disease; Type IIB von Willebrand Disease; Type IIM von Willebrand Disease; Type IIN von Willebrand Disease; Type II von Willebrand Disease; Von Willebrand disease II
Parent terms: is a von Willebrand's disease
Evidence codes: EXP inferred from experiment; IAGP association of genotype and phenotype; IEP expression pattern; IMP mutant phenotype; ISO sequence orthology; ISS sequence or structural similarity

Genes annotated directly (3):
- F8 (coagulation factor VIII): IEP PMID:16409463
- ITGA2 (integrin subunit alpha 2): severity, IAGP PMID:16409463
- VWF (von Willebrand factor): EXP from CTD; IAGP from ClinVar; IAGP from OMIM; 27 more | treatment, IMP PMID:20589313

Shown not to apply (1):
- ITGA2B (integrin subunit alpha 2b): no association, IAGP PMID:16409463
